# Stat6 (signal transducer and activator of transcription 6) (part 3 of 4)

Organism: Mus musculus
Source: UniBind robust binding sites
Method: ChIP-seq peaks with a well-placed motif match, within 1000 bases of a transcription start site; from most of the collection's experiments

Genes with a site, most supported first, continued:
Gcc2, Septin10, Sowahc, Gm48074, Eif4ebp2, Hk1, Hk1os, Ddx21, Gm47257, Ctnna3, Ddt, Spatc1l, 4930483K19Rik, Trappc10, ENSMUSG00000064317, Hacl2, Tmem259, ENSMUSG00000095615, Gamt, Uqcr11, Sppl2b, Lsm7, Sgta, Thop1, Mrpl54,
Hmg20b, Tektip1, Gna15, Gm47697, Chst11, Appl2, Prdm4, Washc3, Spic, Gm48087, Slc25a3, Gm32468, Ndufa12, Plxnc1, Mrpl42, Gm33543, Btg1, Gm34574, Gm18409, Gm20758, Tbc1d15, Yeats4, Gm48772, Lyz2, Dyrk2,
ENSMUSG00000112716, Gns, Gm35696, ENSMUSG00000112417, ENSMUSG00000098057, Ikzf4, Gm26876, Pym1, Drg1, Rnf185, 8430429K09Rik, Osm, Zmat5, Uqcr10, Ewsr1, Rhbdd3, Xbp1, Ykt6, Nudcd3, A730071L15Rik, Ogdh, Gm24000, Tbrg4, Zpbp, 1700042O10Rik,
ENSMUSG00000085091, Ppp3r1, Pno1, Dnaaf10, Slc1a4, Wdpcp, Mdh1, Gm12053, Pus10, Pex13, Sptbn1, Psme4, Asb3, Erlec1, Chac2, Npm1, Kcnip1, Pank3, Rars1, Ttc1, Rnf145, ENSMUSG00000086686, Thg1l, Garin3, Sqstm1,
Hnrnph1, Rufy1, Trappc2b, Ube2b, Gm12204, Cdkl3, ENSMUSG00000093006, Gm17334, Fnip1, Gm12258, Trim17, H2ac25, H2bc26, ENSMUSG00000106175, ENSMUSG00000081262, 4930412M03Rik, Llgl1, Shmt1, Prpsap2, ENSMUSG00000085748, Lrrc75a, Mmgt2, Zfp287, Hs3st3b1, Sox15,
Nlgn2, Tmem256, Gabarap, Arrb2, Rpl23a-ps2, Pimreg, Tax1bp3, Emc6, Gm28180, Inpp5k, Supt6, Sdf2, Nlk, Lyrm9, ENSMUSG00000085941, 5730455P16Rik, Zfp207, ENSMUSG00000081828, Gm48467, Ccl9, Znhit3, Appbp2, Appbp2os, Brip1, Brip1os,
ENSMUSG00000095969, Septin4, Mtmr4, Mrps23, Trim25, Mmd, Kat7, Gm11520, Spop, Gm11534, Atp5mc1, Gm11574, Tbkbp1, ENSMUSG00000085586, ENSMUSG00000093004, Cacnb1, Rpl19, Stard3, 1700003D09Rik, Ikzf3, Ormdl3, Gm22059, Med24, Smarce1, Gm12348,
Cnp, Dnajc7, Naglu, Coa3, Cntd1, Tmem106a, Dhx8, Slc25a39, Kansl1, Tanc2, Ftsj3, Psmc5, Tcam1, Cd79b, Gm11707, Gm11714, Gm11722, ENSMUSG00000086078, ENSMUSG00000045065, Ttyh2, Btf3-ps13, Kctd2, Armc7, Nt5c, Gga3,
Mrps7, H3f3b, Trim65, Srp68, Snord1c, Septin9, Gm11729, Tnrc6c, ENSMUSG00000085434, Usp36, Gm11747, ENSMUSG00000043993, Alyref, Anapc11, Tbcd, Rhob, Lpin1, Gm25821, Id2, Rnaseh1, Dus4l, Cog5, 5430401H09Rik, ENSMUSG00000112171, F730043M19Rik,
ENSMUSG00000113209, Baz1a, Gm20403, Ppp2r3c, Mgat2, Rpl36al, Pole2, Gm47545, ENSMUSG00000099250, ENSMUSG00000105145, ENSMUSG00000105398, Vcpkmt, Tmx1, Gm47556, Cox16, Papln, Gm47748, ENSMUSG00000113776, Gm47447, Rnf113a2, Acyp1, Gm47819, Fos, Ttll5, Erg28,
Angel1, Irf2bpl, Gtf2a1, Galc, Gm47439, Gpr65, Gm10433, Gm48296, Gpr68, Ppp4r3a, D130020L05Rik, Ifi27, Gm47672, Ppp2r5c, Ankrd9, 5033406O09Rik, Pld4, Ighv12-1, ENSMUSG00000102888, Ighv1-12, Ighv1-47, Ighv8-9, ENSMUSG00000091087, Rapgef5, Tbce,
Psma2, Mrpl32, ENSMUSG00000113432, Yae1d1, Gm48778, H4c18, ENSMUSG00000106440, Gm11292, H2bc12, H2ac12, ENSMUSG00000104608, Gmds, ENSMUSG00000113965, Serpinb6b, Gm17083, Gm47150, Nrn1, Nedd9, Gm33195, Gm33958, Jarid2, Zfp169, ENSMUSG00000053181, ENSMUSG00000095214, Bicd2,
Gm32834, Cks2, Faf2, Tmed9, B4galt7, Smad5, ENSMUSG00000098328, ENSMUSG00000098614, ENSMUSG00000098732, Idnk, Gm48295, Tut7, ENSMUSG00000114354, Gm47603, Cdc14b, 1810034E14Rik, Uqcrb, Ramacl, Zfp708, Srd5a1, Nsun2, Trip13, Brd9, Exoc3, Zfp825,
Gm49763, Gm31219, Slf1, 2210408I21Rik, Polr3g, Mblac2, Cox7c, Tent2, ENSMUSG00000093106, Gcnt4, Btf3, Gm9828, Fcho2, Gm18134, Tnpo1, Gm35215, ENSMUSG00000097828, Cenph, Trappc13, Trim23, Shld3, 3830408C21Rik, ENSMUSG00000109853, Gpbp1, Map3k1,
ENSMUSG00000085204, ENSMUSG00000114536, Snx18, Mocs2, Itga1, Gm49395, Flnb, Pdhb, Il3ra, Gng2, Dnajc9, Kat6b, Ppif, Pde12, ENSMUSG00000096052, Mir7672, Arhgef3, Il17rb, Chdh, Tkt, Nek4, Glt8d1, Spcs1, Pbrm1, Dnah1,
Gm49217, Dph3, Oxnad1, Frmpd2, Gpr15lg, Gm49101, Gm49364, ENSMUSG00000115410, Dlgap5, Naa30, ENSMUSG00000115280, Slc39a2, Zfp219, Gm49086, Gm49256, Chd8, Mettl3, Trav11n, ENSMUSG00000105090, Traj49, Traj34, Traj33, Dad1, Abhd4, ENSMUSG00000115767,
Psmb5, Ap1g2, Ripk3, Mcpt2, ENSMUSG00000114820, Gm8971, Lats2, Sap18, Mir3077, Ska3, Mrpl57, Phf11a, ENSMUSG00000097997, ENSMUSG00000098626, Rnaseh2b, Fam124a, Elp3, Adra1a, Kctd9, Cdca2, Egr3, Lrch1, Cog3, Gpalpp1, Nufip1,
Gm49002, Kbtbd7, Klf12, Commd6, Uchl3, ENSMUSG00000088971, Scel, Ipo5, Tmtc4, Oxct1, ENSMUSG00000087221, Ptger4, Nipbl, Ropn1l, Gm49208, Gm48961, Gm34150, Gm49262, Azin1, Gm49077, Slc25a32, Dcaf13, Dcstamp, ENSMUSG00000097805, Mtbp,
Zhx1, Gm29394, Fbxo32, Gm15943, Gm49356, Gm2682, ENSMUSG00000116498, Tmem71, Zfat, Gm28069, Pycr3, Sharpin, Maf1, Mroh1, Gm49413, Slc39a4, Tonsl, Ankrd54, Pla2g6, Maff, Ddx17, Cby1, Fam227a, Rpl3, ENSMUSG00000105167,
Atf4, Grap2, Adsl, Tef, Aco2, Phf5a, Xrcc6, Desi1, Srebf2, Poldip3, Rnu12, Samm50, Parvg, 5031439G07Rik, Lncppara, Mapk11, Chkb, ENSMUSG00000079242, Gm44502, Adamts20, Pus7l, Irak4, Mcrs1, 1700120C14Rik, Racgap1,
Cox14, Dip2b, Bin2, I730030J21Rik, Gm49499, Pfdn5, Tarbp2, D930007P13Rik, Copz1, Zfp263, Hmox2, Anks3, Dnaaf8, Gm25805, Gm11172, ENSMUSG00000093897, ENSMUSG00000076258, Mrtfb, A930007A09Rik, Cep20, Ube2v2, Mapk1, Sdf2l1, Ube2l3, Thap7,
Gm49785, Gm49684, Slc25a1, Ranbp1, Trmt2a, ENSMUSG00000087556, Hira, Mrpl40, Abcf3, Gm15760, Alg3, Eef1akmt4, Eef1ece2, Psmd2, Eif4g1, Magef1, Gm49582, Etv5, Ccdc50, Fam43a, Gm49757, Gm49756, ENSMUSG00000116946, Iqcg, Rpl35a,
Csta2, Gsk3b, Cox17, ENSMUSG00000095464, Pla1a, Timmdc1, Tmem39a, Arhgap31, Atp6v1a, Cd200r1, ENSMUSG00000062284, Gm15591, Phldb2, Cd96, 4930542D17Rik, Rpl24, Gm28037, Zbtb11, ENSMUSG00000102101, Tfg, Tomm70a, ENSMUSG00000097896, Gm2349, Mir155, Sod1,
ENSMUSG00000083226, A930006K02Rik, Gm49625, Gm49626, Son, Atp5po, ENSMUSG00000087190, Gm48978, Hlcs, Sft2d1, 4930506C21Rik, Gm49987, T2, Wtap, Sod2, Fam120b, Tbp, Psmb1, Gm6712, Lix1, Zfp160, Zfp54, Zfp994, Zfp946, Zfp945,
Zfp213, Gm7773, Gm15947, Kctd5, Mrps34, Eme2, Telo2, Uqcc4, Ciao3, Stub1, Mettl26, Axin1, Snrpc, Pim1, Hsf2bp, Zfp414, Ndufa7, Rps28, Zbtb22, Rps18, Vps52, Brd2, Gm50336, H2-Ob, Ppt2,
Gm20460, Stk19-ps1, Dxo, Whr1, Hspa1l, Hspa1a, ENSMUSG00000096022, Abhd16a, Bag6, Lst1, Ddr1, ENSMUSG00000086867, Ier3, Atat1, ENSMUSG00000092317, Ppp1r11, Supt3, Hsp90ab1, Cul7, Rrp36, Tbcc, Trerf1, Trem3, Treml6, Nfya,
Satb1, Chaf1a, Ubxn6, Kdm4b, Rpl36, Man2a1, Vapa, Washc1, ENSMUSG00000073374, ENSMUSG00000097154, Slc30a6, Yipf4, Fez2, Eif2ak2, Cebpz, Ndufaf7, Cyp1b1, Gemin6, Eml4, Mta3, Gm19696, Thada, Prkce, Pigf, Cript,
Ttc7, 4833418N02Rik, Epcam, Gm50096, ENSMUSG00000063087, Kif5b, ENSMUSG00000117519, Gm18763, Zfp397, Rmp24, Sft2d3, Bin1, Matr3, C330008A17Rik, Pura, Diaph1, Fchsd1, Ndfip1, Dmxl1, Iigp1c, Ndst1, Csf1r, Pcyox1l, Nars1, Oacyl,
Afg3l2, 4930546C10Rik, Mbd2, BC031181, Gm50313, Smad7, Epg5, Slc66a2, Ctdp1, ENSMUSG00000117948, Pitpnm1, Ankrd13d, Syt12, Rbm4b, Rbm4, Rbm14, Gm21992, Dpp3, Sart1, ENSMUSG00000117959, Map3k11, Pcnx3, Gm50315, Znrd2, Gm50387,
Znhit2, Sf1, ENSMUSG00000079467, Esrra, Otub1, Wdr74, Stx5a, ENSMUSG00000118261, Hnrnpul2, Ttc9c, Uqcc3, Mta2, ENSMUSG00000114220, Gm50324, Gm50345, Fth1, ENSMUSG00000064032, Gm8369, Apba1, Tjp2, Pip5k1b, ENSMUSG00000118374, Stambpl1, Ifit3, Kif20b,
Btaf1, A330032B11Rik, Noc3l, Tm9sf3, Lcor, Frat2, Rrp12, Zfyve27, Pyroxd2, Poll, Dpcd, Gm50196, Armh3, 4930505N22Rik, Gbf1, Gsto2, ENSMUSG00000092966, Itprip, Gm30381, ENSMUSG00000097636, Gm50394, Smc3, Gm50402, Pdcd4, Dclre1a,
Nhlrc2, Ccdc186, Zfp950, Nmt2, Rpp38, Frmd4a, ENSMUSG00000102196, Gm17490, Gm38257, Mrpl41, Gm53031, Tubb4b, Dpp7, Card9, Med22, Rpl7a, Gm23969, Cacfd1, Rxra, Gtf3c5, Ddx31, Gtf3c4, Med27, Odf2, Sptan1,
Miga2, Cstad, Ass1, Nup214, ENSMUSG00000090157, ENSMUSG00000086216, St6galnac4, Cntrl, Orc4, Mbd5, Arl6ip6, ENSMUSG00000084938, 4930555B11Rik, Gm13546, Acvr1, Upp2, Scn3a, Bbs5, Fastkd1, Gm13632, Dync1i2, Scrn3, Cirsr, ENSMUSG00000087176, Cwc22,
Nup35, Gm13686, ENSMUSG00000099206, Celf1, Spi1, Harbi1, Atg13, Ambra1, Cd82, Ttc17, 2810002D19Rik, Prr5l, Gm13905, Fjx1, Caprin1, Hipk3, Elp4, Immp1l, Arl14ep, Ccdc34, Slc12a6, D330050G23Rik, Srp14, Bub1b, Rpusd2,
Itpka, Ehd4, Vps39, Stard9, Mfap1b, Wdr76, Mfap1a, B2m, Slc30a4, Blvra, Zfp661, Gm10762, Chchd5, Nop56, Snord110, Spef1, Prnd, Tmx4, Smim26, Crnkl1, Cfap61, Trib3, Tm9sf4, Plagl2, Asxl1,
2500004C02Rik, ENSMUSG00000082283, E2f1, Pxmp4, Zfp341, ENSMUSG00000097602, Procr, Mmp24os1, Uqcc1, Rbm39, Samhd1, Ctnnbl1, Snhg17, Gm14202, Ppp1r16b, Fitm2, ENSMUSG00000053353, Ttpal, Stk4, Acot8, Zswim3, ENSMUSG00000085618, ENSMUSG00000088926, ENSMUSG00000093063, Cse1l,
Rnf114, Spata2, Pfdn4, Gm16796, Rae1, Adrm1, ENSMUSG00000064422, Slc17a9, Ppdpf, ENSMUSG00000084033, Uckl1, Sirpb1b, Sirpb1c, Ythdf3, Mir7007, Nceh1, Tnfsf10, Pik3ca, Actl6a, Atp11b, Gm43203, Zfp267, Plk4, Gm37199, Ndufc1,
ENSMUSG00000104161, Ufm1, Sucnr1, Rsrc1, Serpini1, Pdcd10, Ppid, Plrg1, Tmem131l, ENSMUSG00000074513, Syt11, Msto1, Zbtb7b, Gm15417, Flad1, Pygo2, Gm8969, Il6ra, Gm42809, Atp8b2, Tpm3, Gm23723, Gm43712, Crtc2, S100a13,
S100a1, S100a2, S100a4, Mrpl9, Oaz3, Pogz, Gabpb2, Gm16740, Setdb1, ENSMUSG00000106383, Mcl1, Rprd2, Anp32e, Bola1, H2ac18, Gm20634, ENSMUSG00000105610, H4c14, Gm38227, ENSMUSG00000097041, Acp6, Pde4dip, Notch2, Gdap2, Wdr3,
Tent5c, Gm12488, Gm42941, Mab21l3, Nras, Gm15986, Hipk1, ENSMUSG00000084760, ENSMUSG00000088016, ENSMUSG00000105659, Gm43233, Gnai3, Gm43097, Eeig2, Prmt6, Rnpc3, Vcam1, Rtca, Frrs1, Abcd3, Gm43568, Usp53, Camk2d, Egf, Mcub,
Tet2, Ube2d3, 4930539J05Rik, Slc39a8, Trmt10a, Mttp, Stpg2, Gng5, Rpf1, ENSMUSG00000048652, ENSMUSG00000105797, Gm40182, Ankrd13c, Srsf11, Lrrc40, Gm43362, Fam110b, Rab2a, Mdn1, Pnrc1, ENSMUSG00000082649, Smim8, Zfp292, Rigi, Aptx,
Ubap1, Dctn3, Galt, ENSMUSG00000096974, Atp8b5, Stra6l, Ncbp1, Tstd2, Mexis, ENSMUSG00000081504, Gm12507, D630039A03Rik, Hsdl2, Rgs3, Akna, Tle1, C630043F03Rik, Snapc3, Gm11415, Gm12646, Focad, Jak1, Leprot, Gm12709, Mier1,
Dnai4, Ndc1, Eps15, Cmpk1, Gm24045, ENSMUSG00000094405, Hyi, Smap2, Mfsd2a, ENSMUSG00000086443, Ppie, Mycbp, Utp11, Gnl2, Zc3h12a, Oscp1, Psmb2, Sfpq, Smim12, Rbbp4, Zbtb8os, Hdac1, Txlna, Spocd1, ENSMUSG00000077323,
Gm28872, Phactr4, Eya3, Gpatch3, Gpn2, Pdik1l, Pafah2, Rsrp1, Syf2, Nipal3, Srsf10, Eloa, ENSMUSG00000059291, Ece1, Spen, Tmem82, Dnajc16, Zfp984, Gm20707, 2510039O18Rik, Mthfr, Clcn6, Gm13209, Lzic, Nmnat1,
Gm13071, Gm13065, H6pd, Tprg1l, Ssu72, Tmem240, 1500002C15Rik, Atad3a, Atad3aos, Gm25982, Gm37090, 9430015G10Rik, Plekhn1, Fam133b, Gm43017, Cldn12, Rsbn1l, A630072M18Rik, Pmpcb, Psmc2, Dnajc2, Asb10, Insig1, Gm26608, Rbm33,
Hadha, Hadhb, ENSMUSG00000085099, Slc35f6, Mir5625, ENSMUSG00000107201, Emilin1, Preb, Atraid, ENSMUSG00000101678, Gtf3c2, Fosl2, Ppp1cb, Prr14l, Uvssa, Tnip2, Add1, Mir7036b, Gm42867, Rgs12, Trmt44, Ablim2, Gm42507, Tmem128, Rab28,
Bod1l, Cpeb2, Gm42555, Lcorl, ENSMUSG00000105459, Sepsecs, Gm42565, Tlr6, Lias, Rpl9, Ugdh, Gm43323, Commd8, Fryl, Ppat, Paics, Polr2b, Noa1, Gm24524, Ankrd17, Gm9958, Nup54, Scarb2, Antxr2, Gm42759,
Hnrnpd, Enoph1, Hnrnpdl, 5430416N02Rik, ENSMUSG00000098711, ENSMUSG00000098793, Gm42690, Lin54, Mrps18c, Helq, Gm43511, Arhgap24, Nudt9, Spp1, Gm42793, Abcg3, Btbd8, ENSMUSG00000090030, Dipk1a, Zfp932, ENSMUSG00000097863, Chfr, Golga3, ENSMUSG00000086247, ENSMUSG00000104576,
Sart3, Iscu, Selplg, Gm17122, Gm42797, Tchp, Rnf10, ENSMUSG00000086047, Med13l, Tctn1, P2rx7, Kdm2b, A930024E05Rik, AI480526, Mlxip, Diablo, Zcchc8, Kntc1, Rsrc2, Cdk2ap1, Rilpl1, Ubc, Gm10382, Psph, Cct6a,
Vkorc1l1, Clip2, Rfc2, ENSMUSG00000072573, ENSMUSG00000106237, ENSMUSG00000090873, Mospd3, ENSMUSG00000105408, Agfg2, ENSMUSG00000106478, Pilrb2, Gm43495, Zfp113, Dnaaf5, ENSMUSG00000086873, ENSMUSG00000106127, Adap1, Mad1l1, Spdye4b, Rbak, Daglb, Rac1, Cyth3, Ccz1, Rnf6,
Pan3, Gm42791, 5930430L01Rik, Gm43598, Capza2, ENSMUSG00000098567, ENSMUSG00000098767, ENSMUSG00000099244, Gm17172, Tnpo3, Ahcyl2, Gm7492, Fmc1, 5830405F06Rik, Zyx, Rny1, Gimap8, Tmem176a, Tmem176b, Malsu1, Osbpl3, Gm15573, Lancl2, Tigd2, Gm42889,
Chmp3, ENSMUSG00000107406, Polr1a, Ptcd3, Dnah6, Dok1, Tex261, Exoc6b, Pcyox1, ENSMUSG00000101655, Rab43, Zxdc, Tmem43, Chchd4, Gm45217, Slc25a26, Arl6ip5, Mitf, Shq1, Crbn, Edem1, Rad18, Srgap3, Gm44081, Raf1,
ENSMUSG00000107994, ENSMUSG00000093105, Zfp248, Gm5112, Lag3, ENSMUSG00000030337, Ferry3, Gm38404, Tulp3, Gm26770, Klrb1a, Clec2d, Magohb, Bcl2l14, Lrp6, Cdkn1b, Strap, Ccdc91, ENSMUSG00000072660, Ipo8, 2610017A05Rik, Myadm, Leng1, Gm15929, Rdh13,
Ppp1r12c, Gm18973, Isoc2a, Zfp628, Zfp78, Zfp28, Zscan18, Selenow, Sympk, Foxa3, ENSMUSG00000097266, Fosb, Trappc6a, Bloc1s3, Clasrp, Lncob1, Bcl3, Zfp180, Zfp235, Zfp111, Kcnn4, Smg9, Rps19, Bckdha, Exosc5,
Hnrnpul1, Coq8b, Gm20479, Sptbn4, Zfp607a, Zfp780b, Psmc4, Rps16, Plekhg2, Fbxo17, Hnrnpl, Ech1, Yif1b, Zfp14, Lin37, Zbtb32, Lsr, Fam187b, Lgi4, Gramd1a, Uba2, ENSMUSG00000086184, ENSMUSG00000108732, Uri1, Gm33989,
AI987944, Gm17102, AW146154, Gm20449, ENSMUSG00000070606, Etfb, Etfbl, Fuz, Rras, ENSMUSG00000084519, Snrnp70, Gys1, Ruvbl2, Dhdh, Emp3, Ldha, Tsg101, Gm14377, Gm2788, Gm45282, Gm7336, Atp10a, E030018B13Rik, Gm23042, Gm44668,
Gm44734, Akap13, Pex11a, Wdr93, Ap3s2, ENSMUSG00000097699, Unc45a, Blm, Ramac, Stard5, Gm16638, Gm45838, Tlnrd1, Zfand6, Gm44861, Ccdc90b, Ddias, Prcp, Alg8, Pak1, ENSMUSG00000055446, Gm33882, Pold3, Ucp2, Art2b,
Tomt, Lrrc51, Nup98, Trim21, Trim12c, Trim30a, Gvin2, Gvin1, Or5p50, Zfp143, ENSMUSG00000073867, Sbf2, Ctr9, Zbed5-ps, Usp47, Gm15994, Far1, Rras2, Snord14a, Dcun1d3, Polr3e, Slc68a2, Cdr2, Cog7, Gm44987,
Dctn5, Palb2, Plk1, ENSMUSG00000086942, Gm44745, Nsmce1, Il4ra, Rabep2, Eif3c, Gm25579, Sgf29, 2510046G10Rik, Ypel3, ENSMUSG00000055323, Taok2, Pagr1a, Pagr1b, Qprt, ENSMUSG00000090460, Zfp747l1, Zfp688, Zfp689, Phkg2, Gm28198, Setd1a,
Hsd3b7, Kat8, Prss36, Sec23ip, Gm44672, Tacc2, Gm15582, Mki67, Or13a19, Taldo1, Tollip, Ctsd, Xab2, Pet100, Zfp958, Lig4, ENSMUSG00000109291, Arhgef7, ENSMUSG00000098322, Agpat5, Gm21769, Golga7, Tacc1, Plpp5, Ash2l,
Eif4ebp1, Tti2, LOC139432820, Wrn, Dctn6, Gm29243, ENSMUSG00000110015, Tnks, ENSMUSG00000054247, Fgf20, Micu3, Mir7666, B430010I23Rik, Asah1, Casp3, Primpol, Cbr4, Ints10, Lpl, Zfp869, Nr2c2ap, Armc6, Sugp2, Cope, Ddx49,
Uba52, ENSMUSG00000080058, Pik3r2, ENSMUSG00000100691, Myo9b, Haus8, Klf2, Slc35e1, ENSMUSG00000097000, Hmox1, Tmem184c, Lsm6, Smad1, Gm45449, Tbc1d9, ENSMUSG00000074228, Prkaca, Trmt1, Lyl1, Orc6, Tent4b, Gm15889, Cmtm3, B3gnt9, Tsnaxip1,
Ranbp10, Thap11, Edc4, Slc7a6os, Prmt7, Cdh1, Nob1, Dhodh, Pkd1l3, Fcsk, Exosc6, Rfwd3, Nudt7, 4933408N05Rik, Gm15655, ENSMUSG00000104484, ENSMUSG00000088416, Gm28324, Snai3, Ankrd11, 2810013P06Rik, Pgbd5, Gm16237, Gm10715, Mmp12,
Jrkl, Gm47564, Panx1, Hephl1, Bkgd, Cep295, Zfp426, Zfp846, Raver1, ENSMUSG00000086016, ENSMUSG00000111497, Tyk2, Cdkn2d, Dnm2, Ccdc159, Tmem205, Herpud2, Gm29642, Gm48272, Siae, Spa17, Or8g2, Gm30373, Rnf26, Gm26737,
Gm49380, Gm47204, Atp5mg, Mir7086, Bud13, Zw10, ENSMUSG00000105991, Sdhd, Timm8b, Pih1d2, Nkapd1, Ppp2r1b, Zc3h12c, Poglut3, Ireb2, Sin3a, Stra6, Parp6, Tle3, ENSMUSG00000074256, Rplp1, Map2k5, Tipin, Parp16, Oaz2,
Herc1, Tpm1, Anxa2, Gm37879, Gm27186, Rsl24d1, ENSMUSG00000065037, C920006O11Rik, Mto1, Gm17324, Phip, Ttk, Gm48821, Tent5a, Ube3d, Gm47409, Ctsh, ENSMUSG00000056418, ENSMUSG00000101615, Topbp1, Dnajc13, Gm37563, Mrpl3, Aste1, Nek11,
Pik3r4, Poc1a, Tex264, Rad54l2, Mapkapk3, Tmem115, Rassf1, Tusc2, Lsmem2, Rbm5, Mon1a, Ip6k1, 4930535L15Rik, Amigo3, Dag1, Nicn1, Gpx1, Gm37401, Cimip7, Ndufaf3, ENSMUSG00000092915, ENSMUSG00000103103, Mir191, Ip6k2, Trex1,
Smarcc1, Prss43, Bcl2a1c, 4930520O04Rik, Ccr4, Cmtm7, Gorasp1, Ttc21a, 5830454E08Rik, Ctnnb1, Gm39465, 1110059G10Rik, Kif15, Cxcr6, Ppp2r3d, Usp27x, Gm14379, Wdr13, Ebp, Ftsj1, Atp6ap2, Ddx3x, Uba1, Wdr44, Steep1,
Rpl39, Cul4b, Stag2, Gm37564, Utp14a, ENSMUSG00000086173, Gm14633, Rbmx, Arhgap4, Hcfc1, Flna, Emd, Gm14846, Gab3, Tab3, Eif2s3x, Msn, Snx12, Jpx, ENSMUSG00000099189, Rlim, Abcb7, Magt1, Brwd3, 2810403D21Rik,
Chm, Gprasp1, Armcx5, Slc25a53, Psmd10, Atg4a, Phf8, Kdm5c, ENSMUSG00000077743, Txlng, Zrsr2, Vegfd, Arhgap6, Rb1cc1, ENSMUSG00000090031, ENSMUSG00000097797, Arfgef1, Ncoa2, Gm28095, Tmem70, Il17f, Paqr8, 6720483E21Rik, Tmem14a, Gm10222,
Gm28439, Gm28437, Gm28438, Prim2, 1700001G17Rik, Mir5103, ENSMUSG00000102336, Ptpn18, ENSMUSG00000100280, Plekhb2, Cnnm3, Ankrd39, Mgat4a, Gm16152, Aff3, Il18r1, Mrps9, Fhl2, ENSMUSG00000090243, Mettl21c, Lrtm3, Poglut2, Bivm, Slc39a10, Gm17767,
Inpp1, Akap19, Stk17b, Coq10b, ENSMUSG00000103030, ENSMUSG00000089822, Gm28803, ENSMUSG00000099719, Tmem237, ENSMUSG00000097573, Als2, Sumo1, Gm29596, Nop58, Fastkd2, Mdh1b, Gm28981, Pikfyve, Atic, ENSMUSG00000094050, ENSMUSG00000093843, Smarcal1, Catip, Cnot9, Usp37,
Cnppd1, Retreg2, Glb1l, Stk16, Tuba4a, Gmppa, Stk11ip, Farsb, Ap1s3, Fam124b, 9930111H07Rik, Gm28884, Armc9, B3gnt7, Gm28626, ENSMUSG00000101328, Eif4e2, Ugt1a10, Gm15374, Gm15371, Ugt1a1, Otos, Mterf4, Gm28535, Pask,
Ppp1r7, Dsel, Tmem185b, Tmem37, Insig2, Gm37174, Dars1, Cxcr4, Pfkfb2, Gm29427, Gm37084, Srgap2, Fam72a, Rab7b, Lax1, Btg2, Chit1, Gm8618, Klhl12, Gm37935, ENSMUSG00000101793, Zbtb41, Cdc73, Glrx2, Rgs2,
Gm7266, ENSMUSG00000102095, Edem3, 2810414N06Rik, 1700025G04Rik, Rgl1, Arpc5, Gm37669, Mr1, Axdnd1, Gm37648, Soat1, Gm37802, Ralgps2, ENSMUSG00000101905, ENSMUSG00000049881, Rasal2, Mrps14, Cacybp, 4933417C20Rik, Gm37653, Fasl, Pigc, Gm38304, Scyl3,
Sell, Selp, Mpzl1, Gm37469, Tada1, Gm37982, Gm37232, Aldh9a1, ENSMUSG00000095752, Hsd17b7, 3110045C21Rik, Uap1, Gm37748, Sh2d1b1, Pfdn2, Nit1, Dcaf8, Igsf9, Ifi214, Ifi208, Cep170, Akt3, Gm31728, Gm18036, Tmem63a,
Trp53bp2, ENSMUSG00000073482, Taf1a, Gm38332, Hlx, Mtarc2, Rab3gap2, Flvcr1, ENSMUSG00000097845, Tatdn3, Nsl1, Batf3, Atf3, Lpgat1, Traf5, Gm26879, Gm37942, A330023F24Rik, Gm16897, ENSMUSG00000103867, Gm3318, Cnksr3, Ulbp1, Lrp11, Pcmt1,
ENSMUSG00000111165, Gm31904, Shprh, Adat2, Pex3, ENSMUSG00000019865, Vta1, Gm47768, Cited2, Il20ra, Slc35d3, Mtfr2, ENSMUSG00000111227, Gm33619, ENSMUSG00000037535, Sgk1, LOC139637970, Rps12, Gm23130, Enpp1, L3mbtl3, Arhgap18, Themis, Rnf146, Gm30698,
Ncoa7, ENSMUSG00000110744, Trappc3l, ENSMUSG00000111876, Gm26564, ENSMUSG00000046463, Traf3ip2, Gm16364, Rev3l, Traf3ip2os1, Amd1, Ccdc162, Foxo3, Ostm1, Gm48671, Gm47398, Hace1, Gm47017, Gm48788, Nepn, Gm47644, Cep85l, Mcm9, Man1a, Gm16998,
Gja1, Serinc1, Lims1, Ccdc138, P4ha1, Oit3, Mcu, ENSMUSG00000071280, Micu1, Slc29a3, Pald1, Tysnd1, Neurog3, Srgn, Gm48353, Slc25a16, ENSMUSG00000088674, Herc4, ENSMUSG00000045391, Gm32255, ENSMUSG00000112558, ENSMUSG00000112619, Zfp365, Cabcoco1, Gm7594,
Ccdc6, Ube2d1, Snrpd3, Gucd1, Pofut2, Gm10941, Cfap410, Pfkl, Icosl, ENSMUSG00000112662, Gatd3a, Rrp1, Plpp2, Tpgs1, Abca7, Polr2e, Stk11, Cbarp, Midn, Cirbp, Ndufs7, Gm15124, Gm15123, Mbd3, Abhd17a,
Gm29093, Adat3, Scamp4, Csnk1g2, Btbd2, Ap3d1, Dot1l, Oaz1, Lmnb2, Map2k2, Zbtb7a, Pias4, Pip5k1c, Tjp3, Fzr1, Gna11, Uqcc6, Tdg, Slc41a2, Ric8b, Cry1, ENSMUSG00000112326, Ascl4, Rtcb, Fbxo7,
ENSMUSG00000097692, Gm24430, ENSMUSG00000054027, Dram1, Slc17a8, Scyl2, 1500026H17Rik, Ikbip, Apaf1, Mir7688, Metap2, ENSMUSG00000087798, Cep83, Cep83os, ENSMUSG00000089146, Gm33377, Poc1b, Gm48768, ENSMUSG00000055108, ENSMUSG00000096586, Gm19233, Ppp1r12a, Osbpl8, Bbs10, Cnot2,
Gm31593, Cct2, Frs2, ENSMUSG00000112458, Cdc5lrt3-ps, Ifng, Gm49751, Gm47480, Irak3, Llph, Wif1, Rassf3, Gm50454, Gm48875, Mir8104, Gm36208, Mon2, Usp15, ENSMUSG00000099088, Gm4129, Tafa2, Gm47862, Pip4k2c, Mbd6, ENSMUSG00000092593,
Mars1, Nab2, Rdh1, Rdh16f1, Snord59a, Rbms2, Gls2, Spryd4, Cs, Mir6915, Rnf41, Suox, Cd63, Eif4enif1, Patz1, Pik3ip1, Gm12592, Selenom, Smtn, 4921536K21Rik, Dusp18, Ascc2, Gas2l1, Dbnl, Pgam2,
Tmed4, Ppia, Upp1, Spmip7, Ikzf1, ENSMUSG00000085652, Fbxo48, Cct4, Fam161a, Vrk2, ENSMUSG00000068314, Cpeb4, Mpg, Stk10, Fbxw11, Pttg1, ENSMUSG00000092889, Sft2d1rt, 9930111J21Rik2, Or2y1f, Cnot6, ENSMUSG00000092894, Rnf130, Zfp2, Phykpl,
Hnrnpab, Nhp2, Jade2, ENSMUSG00000086395, Zcchc10, Slc22a5, Tnip1, Anxa6, Ccdc69, Slc36a3os, Atox1, Gm12243, Larp1, Faxdc2, Mrpl22, 2810021J22Rik, Btnl10, Iba57, Mrpl55, 2610507I01Rik, Gm45605, Grap, Zswim7, Ttc19, Ubb,
ENSMUSG00000077457, Gm10428, Trim16, Tmem220, Adprm, Sco1, ENSMUSG00000055134, Pfas, Aurkb, Gm12306, Aloxe3, Kcnab3, Kcnab3os, Wrap53, Trp53, Fxr2, Mir467f, Tnfsfm13, Tnfsf12, Bacc1, Gm21988, Rnasek, Pld2, ENSMUSG00000072768, Spag7,
Gm48818, Zzef1, Cyb5d2, Cluh, Pafah1b1, Mnt, Sgsm2, ENSMUSG00000106179, Rilp, ENSMUSG00000085088, Crk, Liat1, Nsrp1, Mir423, Phf12, Flot2, Nek8, Tlcd1, Aldoc, Sarm1, Poldip2, Vma12, Nos2, Ksr1, Nf1,
Atad5, Cct6b, Zfp830, Nle1, Slfn3, ENSMUSG00000083161, Slfnlnc, Snord7, Gm11429, Ddx52, Synrg, Acaca, Ppm1d, ENSMUSG00000087779, ENSMUSG00000088091, Rad51c, Tex14, Supt4a, Mir142b, Mir142, Tspoap1, Srsf1, Gm11508, Gm11496, Nme2,
Acsf2, Mrpl27, Eme1, ENSMUSG00000089404, Ppp1r9b, Pdk2, Slc35b1, Gm29477, ENSMUSG00000085578, 4833417C18Rik, Hoxb4, Nfe2l1, ENSMUSG00000087117, Sp6, Kpnb1, Npepps, Gm11592, Plxdc1, Pgap3, Zpbp2, Wipf2, Top2a, Igfbp4, Hap1, Ghdc,
Tubg2, Plekhh3, Vps25, ENSMUSG00000065820, Etv4, Hrob, Kif18b, Hexim1, Spata32, Map3k14, ENSMUSG00000078635, Arhgap27os3, Plekhm1, Nsf, Arf2, Cdc27, Myl4, Limd2, ENSMUSG00000075480, Gh, Cep112, Gm11696, Arsg, Slc16a6, Fam20a,
ENSMUSG00000085985, Slc39a11, Rpl38, Cd300c, Cd300c2, Nherf1, Nat9, Slc38a12, Atp5pd, Gm25364, Mif4gd, Tsen54, Caskin2, Recql5, Sap30bp, Acox1, Ten1, Foxj1, Jmjd6, Mettl23, Gm34418, Syngr2, Gm20708, Birc5, Cep295nl,
Endov, A930037H05Rik, Reno1, Nploc4, ENSMUSG00000053613, Aspscr1, Rac3, Dcxr, Gps1, Rfng, Sectm1a, Narf, Qtgal, Dnajc27, Fkbp1b, Wdcp, Ubxn2a, Hs1bp3, Pum2, Mycn, Nbas, Trib2, ENSMUSG00000097580, ENSMUSG00000113930, Cimip5,
ENSMUSG00000057160, Rrm2, Gm17746, Trappc12, Sh3yl1, Acp1, Cbll1, Gm29541, Prkar2b, Gm33308, Ccdc71l, ENSMUSG00000113792, Scin, Ifrd1, Gm7008, Mir1938, Dnajb9, Mir5627, Gpr33, Akap6, Gm10465, Sptssa, Cfl2, Brms1l, Mipol1,
Prps1l3, Sec23a, Gemin2, Gm24233, Prpf39, Fkbp3, Fancm, Klhdc2, Sos2, Frmd6, ENSMUSG00000113900, Actr10, Arid4a, 3110056K07Rik, Pcnx4, Dhrs7, Mnat1, Prkch, ENSMUSG00000112096, Zbtb25, Atp6v1d, Eif2s1, Pigh, Rdh12, ENSMUSG00000112545,
ENSMUSG00000097729, Gm47766, Ccdc177, Med6, Map3k9, ENSMUSG00000113303, Mideas, ENSMUSG00000113052, Entpd5, Bbof1, Aldh6a1, Lin52, Isca2, Npc2, Dlst, Mlh3, Flvcr2, Gm26531, Cipc, Gstz1, Pomt2, Snw1, Sel1l, Kcnk10, Zc3h14,
ENSMUSG00000113102, Psmc1, Gm10432, Gm48381, Gm53034, Lgmn, Ifi27l2a, Gm47648, Gm16084, Ccnk, Setd3, Evl, Gm19605, Dync1h1, Gm35558, Hsp90aa1, ENSMUSG00000097081, Gm48248, Trmt61a, Gm15995, Klc1, Inf2, Btbd6, Brf1, 9230104M06Rik,
Tex22, Ighv14-2, Ighv14-3, Ighv9-2, Ighv9-4, ENSMUSG00000102301, ENSMUSG00000076688, ENSMUSG00000094694, Gm18340, ENSMUSG00000106601, ENSMUSG00000106599, Gm5034, Ighv1-82, Macc1, 2810429I04Rik, Net1, Akr1c13, Klf6, Gm47507, Larp4b, Mtr, Lgals8, B3galnt2, AW209491, Inhba,
Cdk13, Rala, ENSMUSG00000113528, Trgj4, Stard3nl, Gm42683, Sfrp4, Trim27, Zscan26, Zkscan4, H2ac15, H2bc15, ENSMUSG00000105580, H2bc22, H2ac22, ENSMUSG00000106281, H4c17, ENSMUSG00000105256, Zfp184, Gm11280, Prss16, H2bc11, H2ac11, ENSMUSG00000105433, ENSMUSG00000113440,
ENSMUSG00000104750, H2bc7, H2ac7, ENSMUSG00000105924, H2bc3, H2ac5-ps, ENSMUSG00000106595, H4c2, ENSMUSG00000075029, Cdkal1, Gm47259, Uqcrfs1, Gm29675, Exoc2, Gm47662, Serpinb9, Gm6093, Gm47916, Fam50b, Eci2, Rpp40, Gm48746, Fars2, Lyrm4, Rreb1
